mmu00430 Taurine and hypotaurine metabolism
Mus musculus, miEAA, miRWalk Pathways mature

microRNAs (4):
mmu-let-7b-5p, mmu-miR-340-5p, mmu-miR-362-5p, mmu-miR-9-5p
